microRNA set: SPRR1A
Species: Homo sapiens
Database: miEAA, miRTarBase mature

microRNAs (1):
- hsa-miR-26b-5p
